# PHENTHOATE

Organism: Homo sapiens
Source: DSigDB
Evidence: PubChem bioassay activity

Targets (2):
- VDR (vitamin D receptor): Potency 3.5481 uM
- AHR (aryl hydrocarbon receptor): AhR Potency (uM) 45.8415 uM
